GO Biological Process Annotations 2025
Organism: Homo sapiens
Source: Harmonizome
curated annotations of genes with biological processes

## GDP-mannose biosynthetic process from mannose
Genes: PMM2

## negative regulation of vasculogenesis
Any process that stops, prevents or reduces the frequency, rate or extent of vasculogenesis. (Gene Ontology, GO_2001213)
Genes: RTN4

## regulation of intestinal cholesterol absorption
Any process that modulates the frequency, rate or extent of absorption of cholesterol into the blood, and the exclusion of other sterols from absorption. (Gene Ontology, GO_0030300)
Genes: ABCG5, ABCG8, CYP8B1, ENPP7, LPCAT3

## lncRNA catabolic process
Genes: WDR82, ZC3H4

## negative regulation of cellular extravasation
Any process that stops, prevents, or reduces the frequency, rate, or extent of cellular extravasation. (Gene Ontology, GO_0002692)
Genes: CCL21, CCL25, CCL28, CXCL12, PLCB1, PTGER4

## dopamine secretion
Genes: KPNA4, SLC18A2, TGM2

## FAD biosynthetic process
The chemical reactions and pathways resulting in the formation of FAD, the oxidized form of flavin-adenine dinucleotide. (Gene Ontology, GO_0006747)
Genes: FLAD1

## hexadecanal metabolic process
Genes: ALDH3A2

## regulation of intraciliary retrograde transport
Genes: DYNLT2B, TTC21B

## 'de novo' IMP biosynthetic process
The chemical reactions and pathways resulting in the formation of IMP, inosine monophosphate, by the stepwise assembly of a purine ring on ribose 5-phosphate. (Gene Ontology, GO_0006189)
Genes: ATIC, GART, PAICS, PFAS

## bone trabecula formation
The process of creating a trabecula in the bone. A trabecula is a tissue element in the form of a small beam, strut or rod. (Gene Ontology, GO_0060346)
Genes: FBN2

## regulation of epithelial tube formation
Genes: CLSTN1, EGF, FGF13, MMRN2, VEGFA

## negative regulation of serotonin uptake
Any process that stops, prevents, or reduces the frequency, rate or extent of the directed movement of serotonin into a cell. (Gene Ontology, GO_0051612)
Genes: GPM6B, NANOS1, SNCA

## uridine catabolic process
Genes: UPP1, UPP2

## male germ-line stem cell asymmetric division
The self-renewing division of a germline stem cell in the male gonad, to produce a daughter stem cell and a daughter germ cell, which will divide to form the male gametes. (Gene Ontology, GO_0048133)
Genes: ING3

## cellular response to sucrose stimulus
Any process that results in a change in state or activity of a cell (in terms of movement, secretion, enzyme production, gene expression, etc.) as a result of a sucrose stimulus. (Gene Ontology, GO_0071329)
Genes: CALCRL

## transepithelial water transport
The directed movement of water (H2O) from one side of an epithelium to the other. (Gene Ontology, GO_0035377)
Genes: AQP8, CFTR, MINDY4, SLC5A1

## methylglyoxal metabolic process
The chemical reactions and pathways involving methylglyoxal, CH3-CO-CHO, the aldehyde of pyruvic acid. (Gene Ontology, GO_0009438)
Genes: PARK7, TPI1

## neuron-neuron synaptic transmission
The process of communication from a neuron to another neuron across a synapse. (Gene Ontology, GO_0007270)
Genes: DLGAP2, DRD2, KIF1B, PTEN

## peptidyl-glutamine methylation
The addition of a methyl group to a glutamine residue in a protein. (Gene Ontology, GO_0018364)
Genes: HEMK2, TRMT112

## propionate metabolic process
The chemical reactions and pathways involving propionate, the anion derived from propionic (propanoic) acid, a carboxylic acid important in the energy metabolism of ruminants. (Gene Ontology, GO_0019541)
Genes: MMUT, PCK1, PCK2

## induction of bacterial agglutination
Any process in which infecting bacteria are clumped together by a host organism. (Gene Ontology, GO_0043152)
Genes: DMBT1, FGA, FGB, RNASE2, RNASE3

## positive regulation of cytochrome-c oxidase activity
Genes: COA8, COX17

## histamine transport
The directed movement of histamine into, out of or within a cell, or between cells, by means of some agent such as a transporter or pore. Histamine is a physiologically active amine, found in plant and animal tissue and released from mast cells as part of an allergic reaction in humans. (Gene Ontology, GO_0051608)
Genes: SLC18A2, SLC22A2, SLC22A3, SLC29A4

## fumarate metabolic process
The chemical reactions and pathways involving fumarate, the anion of trans-1,2-ethenedicarboxylic acid, the diastereoisomer of maleate. It is a key intermediate in metabolism and is formed in the TCA cycle from succinate and converted into malate. (Gene Ontology, GO_0006106)
Genes: LDLR

## purine ribonucleoside catabolic process
The chemical reactions and pathways resulting in the breakdown of any purine ribonucleoside, a nucleoside in which purine base is linked to a ribose (beta-D-ribofuranose) molecule. (Gene Ontology, GO_0046130)
Genes: ADA, ADA2, MAPDA, ENPP4, PPY, XDH

## cGMP catabolic process
The chemical reactions and pathways resulting in the breakdown of cyclic GMP, guanosine 3',5'-phosphate. (Gene Ontology, GO_0046069)
Genes: PDE2A, PDE9A

## regulation of action potential firing rate
Genes: KCNC2, KCNK9

## sulfide oxidation, using sulfide:quinone oxidoreductase
A sulfide oxidation process that proceeds via the reaction catalyzed by sulfide:quinone oxidoreductase. (Gene Ontology, GO_0070221)
Genes: SLC25A10, SQOR, TSTD1

## fat pad development
The progression of a fat pad from its initial formation to its mature structure. A fat pad is an accumulation of adipose tissue. (Gene Ontology, GO_0060613)
Genes: DGAT2

